Organism: Homo sapiens
Source: DSigDB
Evidence: ChEMBL activity

Targets (6):
- CYP1A2 (cytochrome P450 family 1 subfamily A member 2): AC50 3162.28 nM; AC50 1000.0 nM
- CYP2C19 (cytochrome P450 family 2 subfamily C member 19): Potency 316.2 nM; Potency 794.3 nM; AC50 794.33 nM; AC50 316.23 nM
- CYP3A4 (cytochrome P450 family 3 subfamily A member 4): Potency 7943.3 nM; Potency 3162.3 nM; AC50 3162.28 nM; AC50 7943.28 nM
- EHMT2 (euchromatic histone lysine methyltransferase 2): Potency 18887.6 nM
- RAB9A (RAB9A, member RAS oncogene family): Potency 14125.4 nM
- CYP2D6 (cytochrome P450 family 2 subfamily D member 6 (gene/pseudogene)): AC50 2511.89 nM; Potency 6309.6 nM; Potency 2511.9 nM; AC50 6309.57 nM

Compound: Phenelzine
